Organism: Homo sapiens
Source: miEAA, miRBase Seed family mature

microRNAs (1):
- hsa-miR-145-3p

microRNA set: GAUUCCU
